microRNA set: BCAP29
Species: Homo sapiens
Database: miEAA, NPInter mature

microRNAs (53):
- hsa-miR-1236-3p
- hsa-miR-125b-2-3p
- hsa-miR-1264
- hsa-miR-1267
- hsa-miR-132-3p
- hsa-miR-136-3p
- hsa-miR-155-3p
- hsa-miR-18b-3p
- hsa-miR-1914-3p
- hsa-miR-194-5p
- hsa-miR-195-3p
- hsa-miR-204-3p
- hsa-miR-2054
- hsa-miR-211-3p
- hsa-miR-23a-3p
- hsa-miR-29b-2-5p
- hsa-miR-302c-3p
- hsa-miR-3065-3p
- hsa-miR-30a-3p
- hsa-miR-30b-3p
- hsa-miR-30c-1-3p
- hsa-miR-30d-3p
- hsa-miR-30e-3p
- hsa-miR-3133
- hsa-miR-3145-3p
- hsa-miR-3163
- hsa-miR-323b-3p
- hsa-miR-331-3p
- hsa-miR-369-3p
- hsa-miR-374a-3p
- hsa-miR-374b-3p
- hsa-miR-376c-3p
- hsa-miR-378a-3p
- hsa-miR-380-3p
- hsa-miR-4263
- hsa-miR-4282
- hsa-miR-4307
- hsa-miR-450b-3p
- hsa-miR-4782-5p
- hsa-miR-488-3p
- hsa-miR-499a-3p
- hsa-miR-513b-5p
- hsa-miR-569
- hsa-miR-576-3p
- hsa-miR-590-3p
- hsa-miR-592
- hsa-miR-615-3p
- hsa-miR-616-3p
- hsa-miR-624-3p
- hsa-miR-653-5p
- hsa-miR-654-3p
- hsa-miR-656-3p
- hsa-miR-9-3p
